Organism: Dictyostelium discoideum
Source: Gene Ontology annotations
Aspect: molecular function
Evidence codes: IBA biological aspect of ancestor

Genes annotated directly: enables, IBA (9):
- DDB_G0276529 (hypothetical protein)
- ercc8 (DNA excision repair protein 8)
- DDB_G0287745 (DUF733 family protein)
- DDB_G0292302 (hypothetical protein)
- DDB_G0290985 (hypothetical protein)
- DDB_G0280895 (START domain-containing protein)
- DDB_G0277075 (hypothetical protein)
- DDB_G0268536 (hypothetical protein)
- DDB_G0278671 (hypothetical protein)

GO term: ubiquitin-like ligase-substrate adaptor activity
The binding activity of a molecule that brings together a ubiquitin-like ligase (including ubiquitin ligase and UFM1 ligase) and its substrate. Usually mediated by F-box BTB/POZ domain proteins.
Identifier: GO:1990756
Synonyms: protein binding, bridging involved in substrate recognition for ubiquitination; ubiquitin ligase substrate adaptor
Parent terms: is a enzyme-substrate adaptor activity
